Organism: Homo sapiens
Source: Probes & Drugs

Targets (15):
- TXK (TXK tyrosine kinase): biochemical pActivity 6.75
- RET (ret proto-oncogene): biochemical pActivity 6.96
- TEC (tec protein tyrosine kinase): biochemical pActivity 7.89
- NTRK1 (neurotrophic receptor tyrosine kinase 1): biochemical pActivity 7.52
- BMX (BMX non-receptor tyrosine kinase): biochemical pActivity 7.62
- KCNH2 (potassium voltage-gated channel subfamily H member 2): biochemical pActivity 5.0
- SRC (SRC proto-oncogene, non-receptor tyrosine kinase): biochemical pActivity 5.5
- JAK2 (Janus kinase 2): biochemical pActivity 6.62
- ITK (IL2 inducible T cell kinase): biochemical pActivity 7.02
- LYN (LYN proto-oncogene, Src family tyrosine kinase): biochemical pActivity 6.8
- NTRK2 (neurotrophic receptor tyrosine kinase 2): biochemical pActivity 7.0
- ERBB4 (erb-b2 receptor tyrosine kinase 4): biochemical pActivity 7.3
- LCK (LCK proto-oncogene, Src family tyrosine kinase): biochemical pActivity 6.82
- BTK (Bruton tyrosine kinase): biochemical pActivity 8.56; cellular pActivity 7.58
- BLK (BLK proto-oncogene, Src family tyrosine kinase): biochemical pActivity 7.7

Compound: BMS-935177
